Organism: Drosophila melanogaster
Source: FlyEnrichr library GO Biological Process 2018
Set type: genes annotated to a Gene Ontology biological process

Genes (10):
Patj, Rho1, rl, Rac1, Csk, Rab11, p120ctn, shi, Rac2, RhoGAP5A

Gene set: adherens junction maintenance (GO:0034334)
